Organism: Homo sapiens
Source: Harmonizome dataset DisGeNET Gene-Disease Associations
Set type: disease
Association: gene-disease associations curated from genetic association studies
Measurement: genetic association by data aggregation from genome-wide association and other genetic association studies

Genes (10):
- ADORA1 (adenosine A1 receptor)
- BAD (BCL2 associated agonist of cell death)
- C3 (complement C3)
- CASP9 (caspase 9)
- CYCS (cytochrome c, somatic)
- HTRA2 (HtrA serine peptidase 2)
- ILK (integrin linked kinase)
- NDRG2 (NDRG family member 2)
- SOD1 (superoxide dismutase 1)
- SOD2 (superoxide dismutase 2)

Gene set: Posterior Circulation Transient Ischemic Attack
Link: https://www.disgenet.org/browser/0/1/0/C0472381
